PMC3806867-pone.0077232.s004.xlsx-VENNTURE Gene List UP-30
Homo sapiens, Enrichr library Rummagene signatures

Study: PMC3806867
Set type: gene sets mined from supplementary tables of open-access papers
Resource: https://rummagene.com/

Labelled up (31):
APPBP2, CAST, CD47, CTNNA1, DHX32, EFCAB14, EIF2AK1, FEZ2, GBP1, GBP2, GBP3, IFIT2, IL13RA1, NDRG1, OPTN, PCMTD1, PHF11, RAB11A, RCN1, SARAF, SCARB2, SECISBP2, SLC2A14, SLC2A3, SLC66A3,
SPG11, TDRD7, TMED10, TRIM38, TXNIP, WSB1
